Organism: Mus musculus
Source: Gene Ontology annotations
Aspect: cellular component
Evidence codes: IBA biological aspect of ancestor; IEA electronic annotation; ISO sequence orthology

Genes annotated directly (3):
- Cstf2: part of, IEA; ISO
- Cstf1: part of, IEA; IBA; ISO
- Cstf3: part of, IBA; IEA; ISO

GO term: mRNA cleavage stimulating factor complex
A protein complex required for mRNA cleavage but not for poly(A) addition.
Identifier: GO:0005848
Parent terms: is a mRNA cleavage factor complex
